maternal process involved in parturition
Homo sapiens, miEAA, miRPathDB GO Biological process mature

microRNAs (1):
- hsa-miR-155-5p
